hsa-miR-5000-3p
Homo sapiens, ENCORI (starBase), predicted sites supported by Argonaute CLIP-seq

Targets (661):
ABCA2, ABCC5, AC000093.1, AC004223.3, AC020907.6, AC068831.6, ACACA, ACIN1, ACTA2, ADAMTS19, ADD1, ADD3, ADGRL4, AEN, AGFG2, AGO1, AHRR, AIF1L, AKAP9, AL136295.5, AL358472.7, AL365205.1, ALG2, AMMECR1L, ANGPT2,
ANXA2, AP3B1, APLP2, ARCN1, ARF3, ARHGAP23, ARID3B, ARL4C, ARL8A, ARMC6, ARMCX3, ATF2, ATG13, ATP1B3, ATP2B1, ATP6V0A1, ATXN1L, ATXN2L, ATXN7L3, ATXN7L3B, BAG4, BAZ1B, BCL2L11, BCL2L13, BCL2L2,
BEND4, BET1L, BICD2, BIRC6, BMP1, BMPR1A, BNC1, BNC2, BOD1, BRD3, BRD4, BROX, BTBD10, BTBD3, BTBD7, BTN2A1, C19orf12, CA12, CAB39, CALM1, CAMLG, CAMSAP1, CAMTA2, CAP1, CARM1,
CASP3, CAV1, CAVIN1, CBL, CBR1, CCDC25, CCDC50, CCN4, CCNF, CCNY, CD164, CDC25B, CDCA4, CDCA5, CDK2AP2, CDKN2A, CDS2, CDV3, CELF1, CENPO, CEP350, CERS6, CERT1, CHAF1A, CHEK1,
CHKA, CHMP1A, CHMP3, CHRD, CIAPIN1, CLIP4, CLSTN3, CNR1, COL13A1, COPS2, CPA4, CPD, CPEB3, CPNE3, CPSF4, CSDE1, CSK, CSMD2, CSNK1A1, CTBP1, CTIF, CTNNB1, CTRB2, CTSB, CYB5D1,
CYFIP2, CYTH2, DBNL, DCBLD2, DCP2, DCTD, DDI2, DDX3X, DDX3Y, DDX55, DEF8, DENND10, DENND11, DIRAS1, DKC1, DLG3, DNAJA2, DNAJC16, DNM1, DUS4L-BCAP29, DUSP3, DYRK1A, E2F3, EAF1, EEIG1,
EFNA1, EIF2AK2, EIF2AK4, EIF3G, EIF4EBP2, EIF4G1, ELAVL2, ELN, EMC10, ENO2, ENTPD6, EPB41L1, EPHA5, ERBB3, ESPL1, ESYT1, EXTL3, FAAH, FAM168B, FAM216A, FAM32A, FAM3A, FANCI, FBXL17, FBXL19,
FBXO21, FBXO28, FBXW7, FCRLA, FHL1, FKBP10, FKBP1A, FKBP4, FLNA, FLVCR1, FMR1, FOSB, FOSL2, FOXP1, FRAT2, FRRS1, FURIN, FUS, FXR1, FXYD3, FYN, GALNT2, GAS7, GATAD1, GFPT2,
GFRA1, GIGYF1, GLCCI1, GMEB2, GNAS, GNB1, GNG12, GPATCH2L, GRK2, GSK3B, GTF3C4, GTPBP2, GYG2, H6PD, HECA, HEG1, HELZ, HHIP, HMCES, HMGN1, HMGN4, HNRNPAB, HNRNPH1, HOXA5, HOXB13,
HPSE, HS2ST1, HSPA13, HSPA4L, ICAM1, IFNGR2, IGDCC3, IGHMBP2, IGSF9B, IL1R1, INTS14, IPO11, IPO5, IRAK1BP1, IRAK2, IRF9, IRGQ, ISL1, ITGB1, ITGB3, ITM2B, JADE1, JADE2, JADE3, JDP2,
JPT2, KAZN, KCNK5, KDM5B, KIAA1549L, KIDINS220, KIF18B, KIF1A, KIF1B, KIF21A, KIF21B, KIF3A, KITLG, KLF3, KLHL7, KMT2C, KMT2E, KPNA1, KPNA4, LARP1, LATS2, LBR, LDB1, LEPROT, LETM1,
LETMD1, LIMA1, LIN52, LONRF2, LPIN1, LPXN, LRRC14, LRRC59, LSM11, LUC7L3, LY75, LYPLA2, LYRM7, LYSMD3, MAD2L1, MAFG, MAFK, MAGEF1, MAMLD1, MAN1A2, MAP3K3, MAP3K9, MAP9, MAPKAPK2, MAPRE1,
MARCHF6, MAU2, MAX, MBD1, MBTPS2, MCM2, MCM4, MCM5, MDM4, MED13L, MED21, MED24, MEF2D, MEGF10, MESD, MFGE8, MGAT4A, MGAT5, MGRN1, MIB1, MIDN, MIEF2, MIGA2, MLXIP, MMS19,
MORF4L2, MOXD1, MRPL57, MRS2, MTCL2, MTMR4, MTPN, MYC, MYCBP2, MYLK, MYO1B, MYO5A, MYO9A, NACC2, NADK, NAP1L4, NARS1, NCBP1, NCR3LG1, NDRG2, NEDD4, NEDD4L, NEO1, NFASC, NFAT5,
NFATC3, NHEJ1, NOP9, NOVA2, NPLOC4, NPPB, NR2F2, NR3C1, NSD1, NTN1, NTRK2, NUCLEOLIN, NUDCD3, NUDT3, NUFIP2, NUP133, NXF1, ONECUT2, ORAI1, OSBPL6, OTUD4, PACS1, PACS2, PACSIN2, PAFAH1B1,
PAIP2B, PANK2, PAQR3, PATL1, PCDH9, PCDHA1, PCDHA10, PCDHA11, PCDHA12, PCDHA13, PCDHA2, PCDHA3, PCDHA4, PCDHA5, PCDHA6, PCDHA7, PCDHA8, PCDHA9, PCDHAC1, PCDHAC2, PCGF2, PCMT1, PCSK7, PDCD6-AHRR, PDGFB,
PDLIM5, PDPK1, PDXK, PDXP, PEA15, PER2, PFKFB3, PHC2, PHYHIPL, PHYKPL, PIK3C2A, PITPNB, PKD2, PKM, PLAGL1, PLCG1, PLD1, PLEKHA5, PLEKHB2, PLXND1, PODXL, POGK, POLR1D, POLR2J, POLR3H,
PPME1, PPP1R1B, PPP1R26, PPP1R3D, PPP2R1B, PPP2R5E, PRC1, PRCC, PRDM4, PREPL, PRKAA2, PRKAG2, PRKAR2A, PRPF38B, PRR14L, PSD3, PSMD11, PSME4, PTCH1, PTPN1, PTPN21, PTPRN, PTPRU, PURB, PWWP2B,
PWWP3A, PYCR1, QKI, RAB10, RAB11FIP5, RAB1B, RAB22A, RAB28, RAB35, RAB3B, RAB40C, RAB4A, RALA, RALGAPA2, RAN, RANBP10, RAP1GAP2, RAPGEF1, RAPGEF2, RB1, RBM12, RBM12B, RBM23, RBM24, RCC1,
REEP3, REEP4, RELA, RETREG2, REV3L, RFFL, RFLNB, RFWD3, RGMB, RHOA, RHOBTB3, RHPN1, RIMS2, RIN2, RNF40, RORB, RPS10-NUDT3, RRM1, RRM2, RTF1, RUNX1T1, SAFB, SAMD4A, SBK1, SCAMP2,
SCARB2, SCYL2, SDC3, SEC24C, SEC61A1, SECISBP2L, SEMA5A, SENP5, SEPTIN3, SEPTIN5, SERP1, SESN3, SF3A1, SGPL1, SHANK3, SHISA5, SIKE1, SKIDA1, SLC18B1, SLC1A3, SLC25A36, SLC26A6, SLC27A1, SLC30A7, SLC39A1,
SLC48A1, SLC5A3, SLC66A1, SLC6A11, SLC71A2, SLC7A6, SMAD2, SMAD5, SMG1, SOD2, SOX13, SOX6, SPECC1, SPOCK1, SREBF2, SRGAP2, SRPRA, SRPX, SSH1, SSH2, SSR1, SSRP1, ST6GAL1, STEAP1, STRAP,
STRN, STX3, SUCLG1, SUPT16H, SUPT7L, SUV39H2, SYNPO2L, SYPL1, SYT7, TACC1, TAGLN, TAOK1, TBC1D16, TBC1D9B, TCF4, TENT4A, TENT4B, TERF1, TET3, TFDP2, TGFBI, TGFBRAP1, TGIF2, THBS1, THRAP3,
TIMP2, TIMP3, TINF2, TLL1, TMCC1, TMED8, TMEM168, TMEM178A, TMEM203, TMSB4X, TMUB2, TNFRSF12A, TNKS2, TNRC6B, TOMM34, TOMM6, TP53BP1, TP53BP2, TRAPPC10, TRIB2, TRIM35, TRIM44, TSKU, TSPAN17, TSPYL4,
TSR2, TTF1, TTLL7, TTN, TXLNA, TXLNG, TXNDC17, TXNIP, TXNRD1, UBA5, UBE2N, UBE2O, UBL3, UBQLN1, UBXN2B, UBXN7, UFM1, UNC119B, UNKL, USP54, VCF1, VPS26A, VPS26B, VPS37D, VPS41,
VPS4B, VSTM2A, WASF3, WDFY3, WDR19, WDR33, WDR37, WDR43, WRNIP1, YTHDF3, YWHAG, YWHAZ, YY1, Z83844.2, ZBTB47, ZCCHC24, ZDBF2, ZDHHC3, ZFHX4, ZFP41, ZFYVE26, ZMPSTE24, ZMYM3, ZNF280D, ZNF33B,
ZNF365, ZNF395, ZNF562, ZNF592, ZNF623, ZNF704, ZNF746, ZNF76, ZNF770, ZNF862, ZRANB1
